microRNA set: BCAT1
Species: Homo sapiens
Database: miEAA, miRTarBase mature

microRNAs (50):
hsa-let-7a-5p hsa-let-7b-5p hsa-miR-106a-3p hsa-miR-137-3p hsa-miR-140-3p hsa-miR-146a-3p hsa-miR-155-5p hsa-miR-21-5p hsa-miR-211-3p hsa-miR-2113 hsa-miR-25-3p hsa-miR-301a-5p hsa-miR-301b-5p hsa-miR-3129-3p hsa-miR-3152-3p hsa-miR-3190-3p hsa-miR-32-5p hsa-miR-363-3p hsa-miR-367-3p hsa-miR-3692-3p hsa-miR-3921 hsa-miR-4328 hsa-miR-4653-5p hsa-miR-4733-3p hsa-miR-4752
hsa-miR-4778-3p hsa-miR-5010-3p hsa-miR-548ac hsa-miR-548ae-3p hsa-miR-548ah-3p hsa-miR-548aj-3p hsa-miR-548am-3p hsa-miR-548aq-3p hsa-miR-548bb-3p hsa-miR-548d-3p hsa-miR-548h-3p hsa-miR-548j-3p hsa-miR-548x-3p hsa-miR-548z hsa-miR-5583-5p hsa-miR-5589-3p hsa-miR-593-5p hsa-miR-6077 hsa-miR-6753-5p hsa-miR-6833-5p hsa-miR-7-5p hsa-miR-7113-5p hsa-miR-769-5p hsa-miR-92a-3p hsa-miR-92b-3p
